Organism: Homo sapiens
Source: DisGeNET, all sources
Class: Finding

Score 0.1 to 0.3 (6):
- GLUD1 (glutamate dehydrogenase 1)
- GNB1 (G protein subunit beta 1)
- GRIN2A (glutamate ionotropic receptor NMDA type subunit 2A)
- ATXN10 (ataxin 10)
- SRPX2 (sushi repeat containing protein X-linked 2)
- ACTL6B (actin like 6B)

Disease: EEG with generalized epileptiform discharges
UMLS: C4023476
